# nucleus reforms cell division remnant early emb WBPhenotype:0001141

Organism: Caenorhabditis elegans
Source: WormEnrichr library Phenotypes WormBase 2018
Set type: genes associated with a phenotype

Genes (27):
capg-2 cdl-1 cin-4 dli-1 F55A3.7 gpr-1 gpr-2 K08E5.4 knl-3 let-99 lig-1 lin-5 mcm-3 mcm-5 mcm-6 mix-1 npp-1 pold-1 pri-1 rfc-3 rfc-4 rpb-11 rpn-9 smc-4 spt-16
T24C4.5 top-2
